# VORICONAZOLE

Organism: Homo sapiens
Source: Harmonizome dataset DGIdb Drug Targets 2026
Set type: drug
Association: protein-drug associations by data aggregation and curation
Measurement: association by data aggregation

A triazole-based antifungal agent used for the treatment of esophageal candidiasis, invasive pulmonary aspergillosis, and serious fungal infections caused by Scedosporium apiospermum and Fusarium spp. It is an inhibitor of cytochrome P450 2C9 (CYP2C9) and CYP3A4. (Chemical Entities of Biological Interest Ontology, CHEBI_10023)

Genes (11):
CYP2C18, POR, SLCO2B1, SLCO1B3, ABCG2, CYP2B6, ABCC2, RELA, NR1I2, CYP2D6, CYP2C19

Link: https://dgidb.org/results?searchType=drug&searchTerms=VORICONAZOLE
